PD119819
Homo sapiens, Probes & Drugs

Targets (4):
- AMPC: biochemical pActivity 6.3
- CTRC (chymotrypsin C): biochemical pActivity 5.6
- DHFR (dihydrofolate reductase): biochemical pActivity 5.3
- GLB1 (galactosidase beta 1): biochemical pActivity 4.82
